Hepatitis C virus (isolate HC-JT): curated Gene Ontology annotations
Source: UniProt-GOA
Evidence codes: ISS sequence or structural similarity

ATP hydrolysis activity (molecular function, GO:0016887)
- Q00269 (Genome polyprotein): enables, ISS

ribonucleoside triphosphate phosphatase activity (molecular function, GO:0017111)
- Q00269: enables, ISS

host cell cytoplasm (cellular component, GO:0030430)
- Q00269: located in, ISS

host cell endoplasmic reticulum membrane (cellular component, GO:0044167)
- Q00269: located in, ISS

host cell lipid droplet (cellular component, GO:0044186)
- Q00269: located in, ISS

host cell mitochondrial membrane (cellular component, GO:0044191)
- Q00269: located in, ISS

host cell mitochondrion (cellular component, GO:0033650)
- Q00269: located in, ISS

host cell nucleus (cellular component, GO:0042025)
- Q00269: located in, ISS

host cell plasma membrane (cellular component, GO:0020002)
- Q00269: located in, ISS
